Phenotype: trigeminal ganglion development
Species: Danio rerio
Database: ZFIN single-gene phenotypes, by affected structure or process
Description: The process whose specific outcome is the progression of a trigeminal ganglion over time, from its formation to the mature structure.
Identifier: GO:0061551
Parent terms: is a cranial ganglion development
Aspect: biological process

Genes whose perturbation gives this phenotype (2):
- diras1a (DIRAS family GTPase 1a): (disrupted) as8Tg + MO2-diras1a ZDB-PUB-151205-5; (disrupted) as8Tg + MO1-diras1a ZDB-PUB-151205-5
- diras1b (DIRAS family GTPase 1b): (disrupted) as8Tg + MO2-diras1b ZDB-PUB-151205-5; (disrupted) as8Tg + MO1-diras1b ZDB-PUB-151205-5
